# PROPARGITE

Organism: Homo sapiens
Source: DGIdb

Targets (4):
- TP53 (tumor protein p53): DTC
- RXRA (retinoid X receptor alpha): DTC
- AR (androgen receptor): DTC
- NFE2L2 (NFE2 like bZIP transcription factor 2): DTC
